Sin3b (transcriptional regulator, SIN3B (yeast))
Mus musculus, ChIP-Atlas target genes

Method: ChIP-seq peaks within 1 kb of the transcription start site, averaged over public experiments; at most 1,000 genes are listed

Genes ranked by mean peak score (592):
Rps29, Bub1, Mcph1, Smc2, Zfpl1, Cdca5, Pou2f1, Fbxo5, Hjurp, A730008H23Rik, Ect2, Gtse1, Knl1, Hrob, Sgo2a, Mtfr2, Kif15, 1110059G10Rik, Iqgap3, Smc6, Gen1, Bard1, H3c15, H3c14, Efcab11,
Arhgap11a, Wdr62, Lrr1, Kif20b, Cdk1, Dffb, Cep104, Trip13, Brd9, Tdp1, Esco2, Tatdn3, Nsl1, Mybl2, Naaa, Nek2, Rrm2, Ccm2, Mettl4, Siah1b, Ccna2, Ndc80, Asmt, Sgo1, Kctd9,
Cdca2, Parpbp, Nup37, Cenpf, Sass6, Kif2c, Aurkb, H3c8, Nup107, Rtel1, Pcnt, Cenpw, Gle1, Diaph3, E2f8, Cdca8, Airim, Nudcd2, Mrpl21, Ighmbp2, Hmmr, Timeless, Kif18b, Uhrf1, Tmem129,
Tacc3, Kif11, Shc1, Cks1b, Ttk, Ints7, Dtl, Gpatch3, Dsn1, Cep128, Pbk, Anln, Matcap2, Ska3, Mrpl57, Mms22l, Cks2, Oasl1, Rcc1, Ccnb2, Dlgap5, Rad51, Exosc6, Stil, Map3k7,
Aaas, Npm2, Mis18a, Kazald1, Chchd2, Mtmr7, Cpsf1, Lsm5, Haus6, Cep55, Incenp, Eif1ad, Banf1, Smc4, Nuf2, Ift80, Ckap2l, Phf5a, Aco2, Depdc1b, Nol8, Lsm2, Cenpp, Dscc1, Troap,
Hmgb1, Kifc5b, Cep295, Shcbp1, Haspin, Spdl1, Smg8, Sumf1, Kpna2, Mrpl44, Ppih, Xpc, Lsm3, Mtg1, Espl1, Mettl1, Eef1akmt3, Snx1, Ciao2a, Kif1a, Tpx2, Ndufs7, Wdr25, Wars1, Med23,
Gmnn, Utp20, Tedc1, Nup85, Oip5, Nusap1, BC003965, Birc5, Ube2c, Bcl2l10, Baz1b, Tma16, Aspm, Taf5, Cenpe, Etaa1, Knstrn, Prcp, Nup133, Lonp1, Ddias, Catsperd, Pcid2, Cul4a, Rpp30,
Nbr1, Brca1, Ptrhd1, Cenpo, Ramac, Cenph, BC052040, Rad18, Pdzph1, Zwilch, Rpl4, Traip, Trmt6, Mcm8, Setd3, Ccnk, Ints12, Gstcd, Zfp367, Med18, Ska1, Polq, Psmg3, Net1, Cdc25c,
Rptor, Nup214, Tube1, Fam229b, Ndufa10, Med4, Sack1d, Supt7l, Slc4a1ap, Ankle1, Rhno1, Foxm1, Ticrr, Vmn2r4, Sfswap, Nup35, E2f2, Cdkn2a, Tcof1, Aunip, Zfp101, Ccdc86, Blm, Alkbh3, Tsr3,
Gnptg, L3mbtl2, Crebzf, Stmn1, Ndufb3, Hycc2, Sap130, Pwp2, Mki67, Abhd10, B4galt7, Dzip3, Cip2a, Rangap1, Mrpl3, Tfip11, Ncapg, Rnaseh2b, Rbbp5, Vrk1, Oscp1, Trmt44, Sp4, Psmb7, Nudcd1,
Eny2, Ncaph2, Lmf2, Trmt2a, Ranbp1, Dyrk1b, H1f2, Rrp15, Rgl2, Prkrip1, Katnal2, Nagpa, Ddx20, Nup155, Npas4, Lin9, Nol12, Fanci, Timm50, Smpd4, Haus5, Supv3l1, Zfand2a, Washc5, Rttn,
Nsmce2, Btbd10, Pomt2, Ndufa9, Gstz1, Nemp1, 1700066M21Rik, Gtf3c2, Mis18bp1, Inip, Alg8, Rtkn2, Llph, Urm1, Krr1, Clpb, Snrnp200, 1810024B03Rik, Eif3e, Snrpg, Vps51, Tyw5, Maip1, Bcdin3d, Rad54l,
Mnd1, Ncapg2, Upf3a, Sac3d1, E2f3, Srgap2, Fam72a, Ttc27, Stx18, Poc1b, Galnt4, Rtf2, Pdss1, Znhit3, Nt5c3b, Klhl10, Clspn, 4833420G17Rik, Mns1, Asf1b, Tyw2, Fancd2, Emc3, Dnajc30, Bud23,
Neil3, Mcm3, Wdr18, Poc1a, Cenpu, Ublcp1, Plk1, Gtf3c5, Tubgcp6, Trim29, Nop16, Kif20a, Higd2a, Cdc20, Brd8, Yipf2, Timm29, Cpap, Luc7l, Hmgb2, Exo1, Rbm48, Pex1, Atg14, Mrpl48,
Eif4a3, Rad51ap1, Ferry3, Neurl2, Ctsa, Ccnb1, Opa1, Nufip1, Gpalpp1, Ppil4, Sf3b5, Ing4, Mtbp, Mrpl13, Cxcl5, Ckap2, Axdnd1, Gm7972, Mybl1, Iqch, Aagab, 9430015G10Rik, Nme7, Blzf1, Mrpl35,
Mapkapk5, Ccdc57, Snrnp25, Sart3, Tial1, Scfd2, Mrpl39, Sly, Pxmp2, Pole, Gm20931, Ncaph, Tas1r1, Nol9, Ddx11, Xrcc2, Fancg, Yeats4, Rad54b, Nudt1, Crxos, Tdp2, Recql4, Pus10, Lrrc14,
Acot13, Tdg, Pdcd11, Ndufaf1, Vps50, Wdr48, Pex3, Adat2, Trp53rkb, Spc25, Ncln, Heatr1, Ccng2, Get3, Cdc45, Pik3c2g, Gsta13, Ift56, Sirt7, Ccnyl1, Smg5, Klhdc4, Dnajc11, Rbm8a, Rmp64,
Naa40, Taco1, Suv39h1, Rbm34, Rnf141, Nsa2, Mmut, Gsta1, Gfm2, Cenpq, Rrp7a, Zfp352, Zfp28, Zc3hc1, Scn8a, Ndc1, Ltk, Gtf2h4, Elp1, Akirin2, Abitram, Zfp668, Snrpd3, Gucd1, Fmc1,
Bms1, Rabl6, Cstf1, Ccm2l, Aurka, Snrpc, Rce1, Asic3, Selenoh, Nek1, Mettl25, Ccdc59, Cacng2, Slc37a2, Dhrs7b, Nudt5, Ddx18, Cdc123, Snrnp48, Wbp11, Mtf2, Drg2, BC049715, Atad2, Slc45a4,
Mettl18, BC055324, Apon, Trmt61a, Poll, Dpcd, Sfi1, Hmgcl, Rap2b, Ndufaf7, Cebpz, Brpf1, Rpa2, Poln, Haus3, Crbn, Ccdc15, Actl6a, Poc5, Mcm5, Eif3f, Chgb, Zfp472, Trp53rka, Melk,
Kifc1, Rab44, Mcm10, Rrm1, Abt1, Snrpf, Pdzd11, Kif4, Caap1, Brip1, Ube3b, Psme3, Kctd10, D8Ertd738e, Unc50, Stx16, Coa5, Tyw3, Trmt1, Ptcd3, Polr1a, Nudt2, Kif24, Cryz, Commd10,
Mat2a, Dus1l, Ruvbl1, Dohh, Ddx56, Atf7ip2, Fam222a, Exosc8, Alg5, Rpl35, Ndufs3, Kbtbd4, Cdkal1, Trub2, Trap1, Lin54, Smu1, Rnf166, Ctu2, Cdc6, Zfp687, Bahcc1, Mnat1, Serp1, Eif2a,
Mrpl1, Gtf3c3, Colgalt1, Ciao3, Ddi2, Txnl4b, Mrpl30, Mitd1, Mettl17, Dhx38, Zbtb22, Rexo4, Ndufs1, Mrps18c, Helq, Exosc9, Eef1b2, Senp1, Pfkm, Ccdc34, Gps2, Slc35b1, Zmat2, Uba5, Acad11,
Mrps31, Palb2, Dctn5, Ybey, Mcm3ap, Sap30bp, Recql5, 5730455P16Rik, Fam149b, Ecd, Vps52, Rps18, Stoml2, Tmem242, Gar1, Nsfl1c, Ptpn21
